Gene set: Hallermann's Syndrome
Species: Homo sapiens
Database: Enrichr library DisGeNET
Set type: genes associated with a disease
Resource: https://www.disgenet.org

Genes (9):
HLA-E, APOE, MLN, HLA-B, HLA-A, PANK2, PANK1, GJA1, HSPG2
